# BORA

Organism: Homo sapiens
Source: miEAA, NPInter mature

microRNAs (8):
hsa-miR-142-3p, hsa-miR-320b, hsa-miR-320c, hsa-miR-320d, hsa-miR-340-5p, hsa-miR-375-3p, hsa-miR-4429, hsa-miR-5590-3p
